Organism: Mus musculus
Source: miEAA, miRTarBase mature

microRNAs (26):
mmu-miR-1928, mmu-miR-222-3p, mmu-miR-1b-5p, mmu-miR-574-5p, mmu-miR-329-3p, mmu-miR-466f-3p, mmu-miR-669e-5p, mmu-miR-665-3p, mmu-miR-804, mmu-miR-466b-3p, mmu-miR-125a-3p, mmu-miR-466p-3p, mmu-miR-466i-3p, mmu-miR-139-5p, mmu-miR-466o-3p, mmu-miR-1195, mmu-miR-466m-3p, mmu-miR-221-3p, mmu-miR-3089-5p, mmu-miR-3082-5p, mmu-miR-362-3p, mmu-miR-759, mmu-miR-1199-5p, mmu-miR-5135, mmu-miR-431-5p,
mmu-miR-466c-3p

microRNA set: Ubac1
